Organism: Homo sapiens
Source: Harmonizome dataset Pathway Commons Protein-Protein Interactions
Set type: interacting protein
Association: protein-protein associations from low-throughput or high-throughput protein-protein interaction data
Measurement: association by data aggregation

Genes (7):
UBC, PPME1, PLCG1, RNF2, FYN, EZH2, BMI1

Gene list: TDRD1
tudor domain containing 1. This gene is similar to a mouse gene that encodes a tudor domain protein. Alternatively spliced transcript variants have been described but their full length sequences have not been determined. [provided by RefSeq, Jul 2008] (NCBI Entrez Gene Database, 56165)
Link: http://www.ncbi.nlm.nih.gov/gene/56165
